Organism: Rattus norvegicus
Source: TISSUES (Jensen lab), knowledge channel; confidence from 1 to 5
Aspect: BrendaTissueOBO

Genes annotated directly (3):
- Cox6a1 (cytochrome c oxidase subunit 6A1): confidence 4, UniProtKB-RC
- Hba1: confidence 4, UniProtKB-RC
- Hbb-b1 (hemoglobin, beta adult major chain): confidence 4, UniProtKB-RC

Further genes annotated to more specific terms (5):
- Adap2 (ArfGAP with dual PH domains 2)
- Cd36 (CD36 molecule)
- Srebf1 (sterol regulatory element binding transcription factor 1)
- Aoc3 (amine oxidase, copper containing 3)
- Pparg (peroxisome proliferator-activated receptor gamma)

Term: brown adipose tissue
A mammalian heat-producing tissue occurring especially in human newborns and in hibernators.
Identifier: BTO:0000156
Parent terms: is a adipose tissue
Child terms with annotated genes: adipocyte (5)
